cellular detoxification of fluoride
Candida dubliniensis CD36, Gene Ontology annotations

Any process carried out at the cellular level that reduces or removes the toxicity of a fluoride. These may include chemical modification or transport of fluoride away from sensitive areas and to compartments or complexes whose purpose is sequestration of the toxic substance.

Identifier: GO:0140114
Parent terms: is a detoxification of inorganic compound; is a cellular detoxification; part of cellular response to fluoride
Aspect: biological process
Evidence codes: IEA electronic annotation

Genes annotated directly (1):
- CD36_70480 (fluoride transporter): acts upstream of or within, IEA
